# sesamin

Organism: Homo sapiens
Source: Harmonizome dataset CTD Gene-Chemical Interactions
Set type: chemical
Association: gene-chemical associations by manual literature curation
Measurement: association by literature curation

A lignan that consists of tetrahydro-1H,3H-furo[3,4-c]furan substituted by 1,3-benzodioxole groups at positions 1 and 4 (the 1S,3aR,4S,6aR stereoisomer). Isolated from Cinnamomum camphora, it exhibits cytotoxic activity. (Chemical Entities of Biological Interest Ontology, CHEBI_66470)

Genes (9):
CAT, FADS1, GSR, IL1B, IL6, NOS2, SOD2, TH, TNF

Link: http://ctdbase.org/detail.go?type=chem&acc=C054125
